Gene list: PMC10253447__F2
Species: Homo sapiens
Database: Harmonizome dataset PFOCR Pathway Figure Associations 2024
Description: Hedgehog signaling pathway in the development of intestinal metaplasia in the distal esophagus (Pathway Figure Optical Character Recognition, )
Study: PMC10253447
Link: https://pfocr.wikipathways.org/figures/PMC10253447__F2.html
Set type: pathway
Association: protein-pathway associations extracted from figures in published literature
Measurement: association by literature curation

Genes (16):
- AGR2 (anterior gradient 2, protein disulphide isomerase family member)
- BMP4 (bone morphogenetic protein 4)
- CDX2 (caudal type homeobox 2)
- DHH (desert hedgehog signaling molecule)
- FOXA2 (forkhead box A2)
- IHH (Indian hedgehog signaling molecule)
- MUC2 (mucin 2, oligomeric mucus/gel-forming)
- PTCH1 (patched 1)
- PTCH2 (patched 2)
- SHH (sonic hedgehog signaling molecule)
- SMAD1 (SMAD family member 1)
- SMAD4 (SMAD family member 4)
- SMAD5 (SMAD family member 5)
- SMO (smoothened, frizzled class receptor)
- SOX9 (SRY-box transcription factor 9)
- SUFU (SUFU negative regulator of hedgehog signaling)
